nicotine dependence
Danio rerio, Alliance of Genome Resources disease annotations

A substance dependence that is characterized by a physical dependence on nicotine.

Identifier: DOID:0050742
Synonyms: Nicotine Use Disorder; Tobacco Dependence; tobacco use disorder
Parent terms: is a substance dependence
Evidence codes: IEA electronic annotation

Associated genes (108):
- tlr3 (toll-like receptor 3): marker via orthology, IEA based on TLR3 (Hsa)
- pdyn (prodynorphin): marker via orthology, IEA based on Pdyn (Rno)
- arrb2a (arrestin, beta 2a): implicated via orthology, IEA based on ARRB2 (Hsa)
- gdnfa (glial cell derived neurotrophic factor a): marker via orthology, IEA based on Gdnf (Rno)
- apc2 (APC regulator of WNT signaling pathway 2): implicated via orthology, IEA based on APC2 (Hsa)
- trpc5a (transient receptor potential cation channel, subfamily C, member 5a): implicated via orthology, IEA based on trp-2 (Cel)
- rptor (regulatory associated protein of MTOR, complex 1): implicated via orthology, IEA based on RPTOR (Hsa)
- htr1ab (5-hydroxytryptamine receptor 1A b): marker via orthology, IEA based on Htr1a (Rno)
- drd4-rs (dopamine receptor D4 related sequence): implicated via orthology, IEA based on DRD4 (Hsa)
- chrna6 (cholinergic receptor, nicotinic, alpha 6): implicated via orthology, IEA based on CHRNA6 (Hsa)
- drd4a (dopamine receptor D4a): implicated via orthology, IEA based on DRD4 (Hsa)
- comta (catechol-O-methyltransferase a): implicated via orthology, IEA based on COMT (Hsa)
- adra1ab (adrenoceptor alpha 1Ab): implicated via orthology, IEA based on dop-4 (Cel)
- slc1a2b (solute carrier family 1 member 2b): implicated via orthology, IEA based on Slc1a2 (Rno)
- pnoca (prepronociceptin a): marker via orthology, IEA based on Pnoc (Rno)
- ccka (cholecystokinin a): implicated via orthology, IEA based on CCK (Hsa)
- pnocb (prepronociceptin b): marker via orthology, IEA based on Pnoc (Rno)
- cacna2d1a (calcium voltage-gated channel auxiliary subunit alpha2delta 1a): implicated via orthology, IEA based on unc-36 (Cel)
- cacna2d4b (calcium voltage-gated channel auxiliary subunit alpha2delta 4b): implicated via orthology, IEA based on unc-36 (Cel)
- chrna5 (cholinergic receptor, nicotinic, alpha 5): implicated via orthology, IEA based on CHRNA5 (Hsa)
- chrm5b (cholinergic receptor, muscarinic 5b): implicated via orthology, IEA based on CHRM5 (Hsa)
- oprm1 (opioid receptor, mu 1): implicated via orthology, IEA based on OPRM1 (Hsa)
- rapgef3 (Rap guanine nucleotide exchange factor (GEF) 3): implicated via orthology, IEA based on RAPGEF3 (Hsa)
- plcb4a (phospholipase C, beta 4a): implicated via orthology, IEA based on egl-8 (Cel)
- chrna4b (cholinergic receptor, nicotinic, alpha 4b): implicated via orthology, IEA based on CHRNA4 (Hsa)
- tph1a (tryptophan hydroxylase 1 (tryptophan 5-monooxygenase) a): implicated via orthology, IEA based on TPH1 (Hsa)
- slc1a2a (solute carrier family 1 member 2a): implicated via orthology, IEA based on Slc1a2 (Rno)
- lcp1 (lymphocyte cytosolic protein 1 (L-plastin)): implicated via orthology, IEA based on LCP1 (Hsa)
- adra2a (adrenoceptor alpha 2A): implicated via orthology, IEA based on ADRA2A (Hsa)
- tph1b (tryptophan hydroxylase 1b): implicated via orthology, IEA based on TPH1 (Hsa)
- cacna2d2b (calcium voltage-gated channel auxiliary subunit alpha2delta 2b): implicated via orthology, IEA based on unc-36 (Cel)
- trpc4b (transient receptor potential cation channel, subfamily C, member 4b): implicated via orthology, IEA based on trp-2 (Cel)
- cacna2d2a (calcium voltage-gated channel auxiliary subunit alpha2delta 2a): implicated via orthology, IEA based on unc-36 (Cel)
- htr2cl1 (5-hydroxytryptamine (serotonin) receptor 2C, G protein-coupled-like 1): implicated via orthology, IEA based on Htr2c (Rno)
- galr1a (galanin receptor 1a): implicated via orthology, IEA based on GALR1 (Hsa)
- si:zfos-411a11.2 (si:zfos-411a11.2): implicated via orthology, IEA based on CYP2B6 (Hsa)
- egfra (epidermal growth factor receptor a (erythroblastic leukemia viral (v-erb-b) oncogene homolog, avian)): marker via orthology, IEA based on Egfr (Rno)
- htr1b (5-hydroxytryptamine receptor 1B): implicated via orthology, IEA based on HTR1B (Hsa)
- th (tyrosine hydroxylase): implicated via orthology, IEA based on cat-2 (Cel)
- comtb (catechol-O-methyltransferase b): implicated via orthology, IEA based on COMT (Hsa)
- fosaa (Fos proto-oncogene, AP-1 transcription factor subunit a): marker via orthology, IEA based on FOS (Hsa), Fos (Rno)
- gabbr1b (gamma-aminobutyric acid type B receptor subunit 1b): implicated via orthology, IEA based on GABBR1 (Hsa)
- chrm5a (cholinergic receptor, muscarinic 5a): implicated via orthology, IEA based on CHRM5 (Hsa)
- chrnb4 (cholinergic receptor nicotinic beta 4 subunit): implicated via orthology, IEA based on CHRNB4 (Hsa)
- il1fma (interleukin-1 family member A): implicated via orthology, IEA based on IL1RN (Hsa)
- oprl1 (opiate receptor-like 1): implicated via orthology, IEA based on Oprl1 (Rno)
- fignl1 (fidgetin like 1): implicated via orthology, IEA based on FIGNL1 (Hsa)
- htr2ab (5-hydroxytryptamine receptor 2Ab): implicated via orthology, IEA based on HTR2A (Hsa); IEA based on Htr2a (Rno)
- ankk1 (ankyrin repeat and kinase domain containing 1): implicated via orthology, IEA based on ANKK1 (Hsa)
- creb1a (cAMP responsive element binding protein 1a): marker via orthology, IEA based on CREB1 (Hsa)
- drd4b (dopamine receptor D4b): implicated via orthology, IEA based on DRD4 (Hsa)
- chrna9a (cholinergic receptor, nicotinic, alpha 9a): implicated via orthology, IEA based on acr-21 (Cel)
- gabbr1a (gamma-aminobutyric acid type B receptor subunit 1a): implicated via orthology, IEA based on GABBR1 (Hsa)
- npy2rl (neuropeptide Y receptor Y2, like): implicated via orthology, IEA based on NPY2R (Hsa)
- cyp2y3 (cytochrome P450, family 2, subfamily Y, polypeptide 3): implicated via orthology, IEA based on CYP2A6 (Hsa), CYP2B6 (Hsa); IEA based on CYP2B6 (Hsa)
- trpc6a (transient receptor potential cation channel, subfamily C, member 6a): implicated via orthology, IEA based on trp-1 (Cel)
- htr3a (5-hydroxytryptamine receptor 3A): implicated via orthology, IEA based on HTR3A (Hsa)
- htr2aa (5-hydroxytryptamine receptor 2Aa): implicated via orthology, IEA based on HTR2A (Hsa); IEA based on Htr2a (Rno)
- ntrk2a (neurotrophic tyrosine kinase, receptor, type 2a): marker via orthology, IEA based on Ntrk2 (Rno) | implicated via orthology, IEA based on NTRK2 (Hsa)
- slc6a3 (solute carrier family 6 member 3): implicated via orthology, IEA based on SLC6A3 (Hsa)
- chrna3 (cholinergic receptor, nicotinic, alpha 3): implicated via orthology, IEA based on CHRNA3 (Hsa)
- th2 (tyrosine hydroxylase 2): implicated via orthology, IEA based on cat-2 (Cel)
- trpc3 (transient receptor potential cation channel, subfamily C, member 3): implicated via orthology, IEA based on trp-1 (Cel)
- creb1b (cAMP responsive element binding protein 1b): marker via orthology, IEA based on CREB1 (Hsa)
- chrnb3a (cholinergic receptor nicotinic beta 3 subunit a): implicated via orthology, IEA based on CHRNB3 (Hsa)
- gabbr2 (gamma-aminobutyric acid type B receptor subunit 2): implicated via orthology, IEA based on GABBR2 (Hsa)
- npy2r (neuropeptide Y receptor Y2): implicated via orthology, IEA based on NPY2R (Hsa)
- arrb2b (arrestin, beta 2b): implicated via orthology, IEA based on ARRB2 (Hsa)
- ncam1a (neural cell adhesion molecule 1a): implicated via orthology, IEA based on NCAM1 (Hsa)
- bdnf (brain derived neurotrophic factor): marker via orthology, IEA based on Bdnf (Rno)
- trpc6b (transient receptor potential cation channel, subfamily C, member 6b): implicated via orthology, IEA based on trp-1 (Cel)
- chrnb3b (cholinergic receptor nicotinic beta 3 subunit b): implicated via orthology, IEA based on CHRNB3 (Hsa)
- plcb4b (phospholipase C, beta 4b): implicated via orthology, IEA based on egl-8 (Cel)
- galr1b (galanin receptor 1b): implicated via orthology, IEA based on GALR1 (Hsa)
- pomcb (proopiomelanocortin b): implicated via orthology, IEA based on POMC (Hsa)
- nrxn3a (neurexin 3a): implicated via orthology, IEA based on NRXN3 (Hsa)
- npy1r (neuropeptide Y receptor Y1): implicated via orthology, IEA based on NPY1R (Hsa)
- trpc4a (transient receptor potential cation channel, subfamily C, member 4a): implicated via orthology, IEA based on trp-2 (Cel)
- grm5b (glutamate metabotropic receptor 5b): implicated via orthology, IEA based on GRM5 (Hsa)
- grm5a (glutamate metabotropic receptor 5a): implicated via orthology, IEA based on GRM5 (Hsa)
- trpc7b (transient receptor potential cation channel, subfamily C, member 7b): implicated via orthology, IEA based on trp-1 (Cel)
- fosab (Fos proto-oncogene, AP-1 transcription factor subunit b): marker via orthology, IEA based on FOS (Hsa), Fos (Rno)
- grin2ba (glutamate ionotropic receptor NMDA type subunit 2B a): implicated via orthology, IEA based on GRIN2B (Hsa)
- nrxn3b (neurexin 3b): implicated via orthology, IEA based on NRXN3 (Hsa)
- cacna2d3 (calcium channel, voltage dependent, alpha2/delta subunit 3): implicated via orthology, IEA based on unc-36 (Cel)
- ddc (dopa decarboxylase): implicated via orthology, IEA based on DDC (Hsa); IEA based on bas-1 (Cel)
- ttc12 (tetratricopeptide repeat domain 12): implicated via orthology, IEA based on TTC12 (Hsa)
- chrnb5a (cholinergic receptor, nicotinic, beta 5a): implicated via orthology, IEA based on CHRNB4 (Hsa)
- nr3c1 (nuclear receptor subfamily 3, group C, member 1 (glucocorticoid receptor)): implicated via orthology, IEA based on NR3C1 (Hsa)
- drd2a (dopamine receptor D2a): implicated via orthology, IEA based on DRD2 (Hsa), dop-2 (Cel); IEA based on DRD2 (Hsa)
- cacna2d4a (calcium voltage-gated channel auxiliary subunit alpha2delta 4a): implicated via orthology, IEA based on unc-36 (Cel)
- trpc1 (transient receptor potential cation channel, subfamily C, member 1): implicated via orthology, IEA based on trp-2 (Cel)
- chrna8 (cholinergic receptor, nicotinic, alpha 8): implicated via orthology, IEA based on acr-15 (Cel), acr-16 (Cel), acr-19 (Cel)
- nts (neurotensin): implicated via orthology, IEA based on Nts (Rno)
- hcrt (hypocretin neuropeptide precursor): marker via orthology, IEA based on HCRT (Hsa)
- cacna2d3a (calcium voltage-gated channel auxiliary subunit alpha2delta 3a): implicated via orthology, IEA based on unc-36 (Cel)
- adra1bb (adrenoceptor alpha 1Bb): implicated via orthology, IEA based on dop-4 (Cel)
- gdnfb (glial cell derived neurotrophic factor b): marker via orthology, IEA based on Gdnf (Rno)
- apbb1 (amyloid beta precursor protein binding family B member 1): implicated via orthology, IEA based on APBB1 (Hsa)
- rad52 (RAD52 homolog, DNA repair protein): implicated via orthology, IEA based on RAD52 (Hsa)
- chrna7a (cholinergic receptor nicotinic alpha 7 subunit): implicated via orthology, IEA based on acr-11 (Cel), acr-15 (Cel), acr-16 (Cel), acr-9 (Cel)
- cckb (cholecystokinin b): implicated via orthology, IEA based on CCK (Hsa)
- drd2b (dopamine receptor D2b): implicated via orthology, IEA based on DRD2 (Hsa); IEA based on DRD2 (Hsa), dop-2 (Cel)
- ntrk2b (neurotrophic tyrosine kinase, receptor, type 2b): implicated via orthology, IEA based on NTRK2 (Hsa)
- pomca (proopiomelanocortin a): implicated via orthology, IEA based on POMC (Hsa)
- ncam1b (neural cell adhesion molecule 1b): implicated via orthology, IEA based on NCAM1 (Hsa)
- nrg1 (neuregulin 1): implicated via orthology, IEA based on NRG1 (Hsa)
- grin2bb (glutamate ionotropic receptor NMDA type subunit 2B b): implicated via orthology, IEA based on GRIN2B (Hsa)
